Organism: Homo sapiens
Source: Enrichr library Cancer Cell Line Encyclopedia
Set type: genes highly expressed in a cancer cell line relative to other lines
Resource: https://portals.broadinstitute.org/ccle/home

Genes (86):
CTAG2, BMP5, ATP6V0A4, EFNA1, CITED4, TINCR, CDH5, SEZ6L, FAM174B, RHOB, VWA5A, CIB4, KRT83, ALG10B, PSG9, SLC35F6, PSG2, GPR27, LOC100128653, FLVCR2, CSTL1, PHKG1, DLGAP1-AS1, LOC79015, TCHH,
LOC100289341, CHRD, LOC100507218, SLF1, TRPC4, C1QTNF6, PSG4, LRP2, ADAMTSL4, CGA, GJA5, PP14571, DUSP16, MAN1B1, VGLL3, ENDOU, BBS4, FAM43B, KLRC3, GPR37, JPH3, MAFK, MYPN, ENTPD1, LGALS13,
PCID2, TAB3, ERP27, GREM2, LAIR2, FZD10-AS1, RNF217, VIT, KCNK15, TARS3, OTUD7B, INSL4, RHOV, PISD, NRK, PHF20, SLC1A6, NR4A3, SLC27A6, PSG3, SPTSSA, MORN3, GRAMD2A, UPK1B, ALKAL2,
LOC150197, LINC01555, ALPP, LOC100506907, PSG1, TRPC6, SF3B4, ICMT-DT, PCDHB3, MOB3B, HSD3B1

Gene list: NCIH1568 LUNG
